protein insertion into membrane
Dictyostelium discoideum, Gene Ontology annotations

The process that results in the incorporation of a protein into a biological membrane. Incorporation in this context means having some part or covalently attached group that is inserted into the the hydrophobic region of one or both bilayers.

Identifier: GO:0051205
Synonyms: integral membrane protein localization; integral membrane protein positioning; membrane protein localization; membrane protein positioning; protein-membrane insertion
Parent terms: is a establishment of protein localization to membrane; part of intracellular protein localization; part of membrane organization
Child terms with annotated genes: protein insertion into ER membrane (10); protein insertion into mitochondrial membrane (8)
Aspect: biological process
Evidence codes: IEA electronic annotation; ISS sequence or structural similarity

Genes annotated directly (2):
- oxaB (hypothetical protein): acts upstream of or within, ISS | involved in, IEA
- oxaA (hypothetical protein): acts upstream of or within, ISS

Further genes annotated to more specific terms (16):
arsA, bcs1lA, bcs1lB, DDB_G0268048, DDB_G0275389, DDB_G0275849, DDB_G0276243, DDB_G0277149, DDB_G0280235, DDB_G0281815, DDB_G0283573, DDB_G0286765, mmgt, tmem111, tmem93, tom7
